Set: DG(20:3(8Z,11Z,14Z)/20:2(11Z,14Z)/0:0)
Species: Homo sapiens
Database: Harmonizome dataset HMDB Metabolites of Enzymes
Link: http://www.hmdb.ca/metabolites/HMDB07486
Set type: metabolite
Association: protein-metabolite associations by manual literature curation
Measurement: association by literature curation

Genes (120):
- DAGLB (diacylglycerol lipase beta)
- DGAT2 (diacylglycerol O-acyltransferase 2)
- DGKD (diacylglycerol kinase delta)
- DGKQ (diacylglycerol kinase theta)
- LIPC (lipase C, hepatic type)
- PLCZ1 (phospholipase C zeta 1)
- RACGAP1 (Rac GTPase activating protein 1)
- RASGRP3 (RAS guanyl releasing protein 3)
- CHN2 (chimerin 2)
- PLCD1 (phospholipase C delta 1)
- DGKG (diacylglycerol kinase gamma)
- PRKCB (protein kinase C beta)
- PCYT1A (phosphate cytidylyltransferase 1A, choline)
- DGKI (diacylglycerol kinase iota)
- VAV2 (vav guanine nucleotide exchange factor 2)
- PGS1 (phosphatidylglycerophosphate synthase 1)
- GMIP (GEM interacting protein)
- CDS1 (CDP-diacylglycerol synthase 1)
- PRKCE (protein kinase C epsilon)
- AGK (acylglycerol kinase)
- RASSF5 (Ras association domain family member 5)
- DEF8 (differentially expressed in FDCP 8 homolog)
- PNLIPRP3 (pancreatic lipase related protein 3)
- PRKCQ (protein kinase C theta)
- MYO9A (myosin IXA)
- DGKH (diacylglycerol kinase eta)
- AKAP13 (A-kinase anchoring protein 13)
- ARHGEF28 (Rho guanine nucleotide exchange factor 28)
- PLPP3 (phospholipid phosphatase 3)
- RASGRP2 (RAS guanyl releasing protein 2)
- RAF1 (Raf-1 proto-oncogene, serine/threonine kinase)
- TRPC7 (transient receptor potential cation channel subfamily C member 7)
- DGKK (diacylglycerol kinase kappa)
- CIT (citron rho-interacting serine/threonine kinase)
- PLCD4 (phospholipase C delta 4)
- BRAF (B-Raf proto-oncogene, serine/threonine kinase)
- UNC13A (unc-13 homolog A)
- PLCB1 (phospholipase C beta 1)
- LIPG (lipase G, endothelial type)
- PLCB2 (phospholipase C beta 2)
- AWAT2 (acyl-CoA wax alcohol acyltransferase 2)
- PLCH1 (phospholipase C eta 1)
- CDIPT (CDP-diacylglycerol--inositol 3-phosphatidyltransferase)
- PLEKHM1 (pleckstrin homology and RUN domain containing M1)
- MOGAT1 (monoacylglycerol O-acyltransferase 1)
- PRKCI (protein kinase C iota)
- GAL3ST1 (galactose-3-O-sulfotransferase 1)
- PNPLA3 (patatin like domain 3, 1-acylglycerol-3-phosphate O-acyltransferase)
- PRKCG (protein kinase C gamma)
- DGAT2L6 (diacylglycerol O-acyltransferase 2 like 6)
- DGKA (diacylglycerol kinase alpha)
- CDC42BPG (CDC42 binding protein kinase gamma)
- PRKCH (protein kinase C eta)
- TRPC3 (transient receptor potential cation channel subfamily C member 3)
- DGKE (diacylglycerol kinase epsilon)
- MOGAT2 (monoacylglycerol O-acyltransferase 2)
- LPL (lipoprotein lipase)
- CHPT1 (choline phosphotransferase 1)
- ROCK2 (Rho associated coiled-coil containing protein kinase 2)
- PRKCD (protein kinase C delta)
- PLCG2 (phospholipase C gamma 2)
- KSR2 (kinase suppressor of ras 2)
- PLCD3 (phospholipase C delta 3)
- PLPP1 (phospholipid phosphatase 1)
- UNC13C (unc-13 homolog C)
- RASGRP1 (RAS guanyl releasing protein 1)
- PRKD3 (protein kinase D3)
- TNS2 (tensin 2)
- RAPGEF2 (Rap guanine nucleotide exchange factor 2)
- PNLIPRP2 (pancreatic lipase related protein 2 (gene/pseudogene))
- PNPLA2 (patatin like domain 2, triacylglycerol lipase)
- ROCK1 (Rho associated coiled-coil containing protein kinase 1)
- CHN1 (chimerin 1)
- PLPP2 (phospholipid phosphatase 2)
- PRKD1 (protein kinase D1)
- MOGAT3 (monoacylglycerol O-acyltransferase 3)
- PNLIPRP1 (pancreatic lipase related protein 1)
- PLCE1 (phospholipase C epsilon 1)
- DGKB (diacylglycerol kinase beta)
- RASSF1 (Ras association domain family member 1)
- ARHGAP29 (Rho GTPase activating protein 29)
- CDC42BPB (CDC42 binding protein kinase beta)
- PRKCZ (protein kinase C zeta)
- SNTG1 (syntrophin gamma 1)
- CEL (carboxyl ester lipase)
- CDC42BPA (CDC42 binding protein kinase alpha)
- PLEKHM3 (pleckstrin homology domain containing M3)
- SGMS2 (sphingomyelin synthase 2)
- ARHGEF2 (Rho/Rac guanine nucleotide exchange factor 2)
- PITPNM1 (phosphatidylinositol transfer protein membrane associated 1)
- ARAF (A-Raf proto-oncogene, serine/threonine kinase)
- VAV1 (vav guanine nucleotide exchange factor 1)
- STAC (SH3 and cysteine rich domain)
- DAGLA (diacylglycerol lipase alpha)
- SGMS1 (sphingomyelin synthase 1)
- CDS2 (CDP-diacylglycerol synthase 2)
- PRKD2 (protein kinase D2)
- RASGRP4 (RAS guanyl releasing protein 4)
- VAV3 (vav guanine nucleotide exchange factor 3)
- ARHGAP45 (Rho GTPase activating protein 45)
- PLCH2 (phospholipase C eta 2)
- STAC2 (SH3 and cysteine rich domain 2)
- DGKZ (diacylglycerol kinase zeta)
- PLCG1 (phospholipase C gamma 1)
- PLCB4 (phospholipase C beta 4)
- PLCB3 (phospholipase C beta 3)
- PNLIP (pancreatic lipase)
- AWAT1 (acyl-CoA wax alcohol acyltransferase 1)
- LIPF (lipase F, gastric type)
- KSR1 (kinase suppressor of ras 1)
- PRKCA (protein kinase C alpha)
- PDZD8 (PDZ domain containing 8)
- MYO9B (myosin IXB)
- PNPLA4 (patatin like domain 4, phospholipase and triacylglycerol lipase)
- PLEKHM1P1 (pleckstrin homology and RUN domain containing M1 pseudogene 1)
- UNC13B (unc-13 homolog B)
- STAC3 (SH3 and cysteine rich domain 3)
- TRPC6 (transient receptor potential cation channel subfamily C member 6)
- DGAT1 (diacylglycerol O-acyltransferase 1)
- LIPE (lipase E, hormone sensitive type)
